corticosterone 18-monooxygenase activity
Canis lupus familiaris, Gene Ontology annotations

Catalysis of the reaction: corticosterone + reduced adrenal ferredoxin + O2 = 18-hydroxycorticosterone + oxidized adrenal ferredoxin + H2O.

Identifier: GO:0047783
Synonyms: corticosterone 18-hydroxylase activity
Parent terms: is a oxidoreductase activity, acting on paired donors, with incorporation or reduction of molecular oxygen, reduced iron-sulfur protein as one donor, and incorporation of one atom of oxygen
Aspect: molecular function
Evidence codes: IBA biological aspect of ancestor; IEA electronic annotation

Genes annotated directly (1):
- CYP11B1 (cytochrome P450 family 11 subfamily B member 1): enables, IBA; IEA
